cytosolic pattern recognition receptor signaling pathway (GO:0002753)
Homo sapiens, miEAA, GO Annotations indirect mature

microRNAs (294):
hsa-miR-4768-3p, hsa-miR-1233-3p, hsa-miR-6741-3p, hsa-miR-6818-5p, hsa-miR-2682-5p, hsa-let-7f-2-3p, hsa-miR-92a-3p, hsa-miR-10a-5p, hsa-miR-125a-5p, hsa-miR-378a-5p, hsa-miR-374a-5p, hsa-miR-449c-5p, hsa-miR-7977, hsa-miR-6511a-5p, hsa-miR-503-5p, hsa-miR-454-3p, hsa-miR-548s, hsa-miR-5010-3p, hsa-miR-1225-3p, hsa-miR-3689d, hsa-miR-3652, hsa-miR-6758-5p, hsa-miR-6893-5p, hsa-miR-26b-5p, hsa-miR-548n,
hsa-miR-6501-3p, hsa-miR-4786-5p, hsa-miR-6783-5p, hsa-miR-6514-5p, hsa-miR-301a-3p, hsa-miR-6797-5p, hsa-miR-5693, hsa-miR-497-5p, hsa-miR-526b-3p, hsa-miR-6891-5p, hsa-miR-1305, hsa-miR-3135b, hsa-miR-4510, hsa-miR-4533, hsa-miR-5584-5p, hsa-miR-24-3p, hsa-miR-4524b-5p, hsa-miR-6127, hsa-miR-650, hsa-miR-3155a, hsa-miR-3155b, hsa-miR-1910-3p, hsa-miR-6748-5p, hsa-miR-891a-3p, hsa-miR-4428,
hsa-miR-548aj-5p, hsa-miR-200a-3p, hsa-miR-664b-3p, hsa-miR-519c-3p, hsa-miR-483-5p, hsa-miR-4684-5p, hsa-miR-1251-3p, hsa-miR-200b-3p, hsa-miR-155-5p, hsa-miR-1296-5p, hsa-miR-3173-3p, hsa-miR-548au-3p, hsa-miR-491-5p, hsa-miR-192-5p, hsa-miR-6765-5p, hsa-miR-181a-5p, hsa-miR-6730-5p, hsa-miR-1324, hsa-miR-1307-3p, hsa-miR-4724-5p, hsa-miR-1247-3p, hsa-miR-10b-5p, hsa-miR-411-5p, hsa-miR-4662a-5p, hsa-miR-181d-5p,
hsa-miR-6501-5p, hsa-miR-4457, hsa-miR-484, hsa-miR-6878-5p, hsa-miR-579-3p, hsa-miR-892b, hsa-miR-29b-3p, hsa-miR-455-3p, hsa-miR-6880-5p, hsa-miR-575, hsa-miR-1293, hsa-miR-106b-5p, hsa-miR-195-5p, hsa-miR-142-3p, hsa-miR-6086, hsa-miR-6799-5p, hsa-miR-6858-3p, hsa-miR-6766-5p, hsa-miR-1304-5p, hsa-miR-548ai, hsa-miR-200c-3p, hsa-miR-588, hsa-miR-3919, hsa-miR-5093, hsa-miR-4728-5p,
hsa-miR-6756-5p, hsa-miR-1250-3p, hsa-miR-4423-5p, hsa-miR-940, hsa-miR-5587-5p, hsa-miR-6073, hsa-miR-599, hsa-miR-146a-5p, hsa-miR-526b-5p, hsa-miR-197-3p, hsa-miR-1827, hsa-miR-6739-5p, hsa-miR-4430, hsa-miR-548x-5p, hsa-miR-513b-5p, hsa-miR-106a-5p, hsa-miR-6502-3p, hsa-miR-3940-3p, hsa-miR-6807-5p, hsa-miR-4709-3p, hsa-miR-4755-3p, hsa-miR-875-3p, hsa-miR-3663-3p, hsa-miR-302f, hsa-miR-153-5p,
hsa-miR-548ba, hsa-miR-1226-5p, hsa-miR-3666, hsa-miR-181c-5p, hsa-miR-15a-5p, hsa-miR-6516-5p, hsa-miR-3613-3p, hsa-miR-6745, hsa-miR-20b-5p, hsa-miR-1468-3p, hsa-miR-6760-5p, hsa-miR-4683, hsa-miR-1295b-3p, hsa-miR-1303, hsa-miR-335-3p, hsa-miR-103a-3p, hsa-miR-3153, hsa-miR-125b-2-3p, hsa-miR-149-3p, hsa-miR-198, hsa-miR-646, hsa-miR-6865-3p, hsa-miR-374c-5p, hsa-miR-570-5p, hsa-miR-301b-3p,
hsa-miR-624-3p, hsa-miR-2467-3p, hsa-miR-4257, hsa-miR-1178-5p, hsa-miR-6838-5p, hsa-miR-655-3p, hsa-miR-6792-5p, hsa-miR-219a-2-3p, hsa-miR-3175, hsa-miR-6499-3p, hsa-miR-939-5p, hsa-miR-203a-3p, hsa-miR-4483, hsa-miR-4649-3p, hsa-miR-146b-5p, hsa-miR-130a-3p, hsa-miR-5692a, hsa-miR-3678-3p, hsa-miR-521, hsa-miR-6130, hsa-miR-221-3p, hsa-miR-1277-5p, hsa-miR-6802-3p, hsa-miR-4695-5p, hsa-miR-519b-3p,
hsa-miR-3674, hsa-miR-324-5p, hsa-miR-135b-5p, hsa-miR-6825-5p, hsa-miR-3150a-3p, hsa-miR-6769a-5p, hsa-miR-6769b-5p, hsa-miR-1304-3p, hsa-miR-34a-5p, hsa-miR-15b-5p, hsa-miR-6134, hsa-miR-107, hsa-miR-1185-2-3p, hsa-miR-4767, hsa-miR-4537, hsa-miR-6832-5p, hsa-miR-124-3p, hsa-miR-633, hsa-miR-3612, hsa-miR-549a-3p, hsa-miR-1343-5p, hsa-miR-4756-3p, hsa-miR-4653-3p, hsa-miR-6785-5p, hsa-miR-147a,
hsa-miR-519a-3p, hsa-miR-744-3p, hsa-miR-3174, hsa-miR-4716-5p, hsa-miR-92a-2-5p, hsa-miR-4435, hsa-miR-429, hsa-miR-5589-3p, hsa-miR-583, hsa-miR-4434, hsa-miR-4722-5p, hsa-miR-135a-5p, hsa-miR-6083, hsa-miR-130b-3p, hsa-miR-4793-5p, hsa-miR-34b-5p, hsa-miR-4772-3p, hsa-miR-8082, hsa-miR-6128, hsa-miR-8485, hsa-miR-19b-3p, hsa-miR-193a-5p, hsa-miR-181b-5p, hsa-miR-607, hsa-miR-141-3p,
hsa-miR-6851-5p, hsa-miR-6888-5p, hsa-miR-222-3p, hsa-miR-4680-3p, hsa-miR-548f-5p, hsa-miR-20a-5p, hsa-miR-6890-3p, hsa-miR-2467-5p, hsa-miR-1182, hsa-miR-500a-3p, hsa-miR-219b-3p, hsa-miR-3914, hsa-miR-424-5p, hsa-miR-4516, hsa-miR-4295, hsa-miR-6856-5p, hsa-miR-4635, hsa-miR-3202, hsa-miR-548ag, hsa-miR-1185-1-3p, hsa-miR-6883-5p, hsa-miR-186-5p, hsa-miR-4284, hsa-miR-1249-5p, hsa-miR-17-5p,
hsa-miR-5696, hsa-miR-6808-5p, hsa-miR-16-5p, hsa-miR-519d-3p, hsa-miR-6733-5p, hsa-miR-3671, hsa-miR-410-3p, hsa-miR-1253, hsa-miR-3187-3p, hsa-miR-196a-5p, hsa-miR-452-5p, hsa-miR-6869-5p, hsa-miR-218-5p, hsa-miR-193b-5p, hsa-miR-19a-3p, hsa-miR-548aw, hsa-miR-921, hsa-miR-4524a-5p, hsa-miR-4781-3p, hsa-miR-3620-3p, hsa-miR-875-5p, hsa-miR-93-5p, hsa-miR-6801-5p, hsa-miR-431-5p, hsa-miR-1299,
hsa-miR-215-5p, hsa-miR-143-3p, hsa-miR-6763-5p, hsa-miR-5197-3p, hsa-miR-6133, hsa-miR-5703, hsa-miR-7847-3p, hsa-miR-548g-5p, hsa-miR-363-5p, hsa-miR-4676-5p, hsa-miR-3133, hsa-miR-377-5p, hsa-miR-4534, hsa-miR-877-3p, hsa-miR-25-3p, hsa-miR-190a-3p, hsa-miR-6129, hsa-miR-545-3p, hsa-miR-3163
